Phenotype: muscle cell of abdominal 1 ventral longitudinal muscle 1
Species: Drosophila melanogaster
Database: FlyBase phenotype annotations (phenotypic class, or the anatomical structure affected)
Description: Any muscle cell (FBbt:00005074) that is part of some abdominal 1 ventral longitudinal muscle 1 (FBbt:00058473).
Identifier: FBbt:00000651
Synonyms: A1 VL1 cell
Parent terms: is a muscle cell of A1-7 ventral longitudinal muscle 1; is a abdominal 1 ventral longitudinal muscle cell; part of abdominal 1 ventral longitudinal muscle 1

Genes whose perturbation gives this phenotype (1):
- numb (numb): numb<1> PMID:8426233
